Gene list: PMC5884424-NIHMS74384-supplement-Supplementary Table 11.Xlsx-Deg MEP Vs GMP up-Unnamed 0
Species: Homo sapiens
Database: Enrichr library Rummagene signatures
Study: PMC5884424
Set type: gene sets mined from supplementary tables of open-access papers
Resource: https://rummagene.com/

Labelled up (95):
ADD2, AMHR2, ANK1, AOAH, APOC1, ASAP1, ATP7B, CA1, CAB39L, CCNF, CD164, CD40, CD40LG, CDK1, CEP55, CNRIP1, CPB1, CRYM, CTNNA1, CTNNBL1, CXADR, CYTL1, DAG1, DHRS9, DLGAP5,
EMP3, EPOR, ESCO2, EVA1C, FAM178B, FARP2, FBXO7, FLAD1, FREM1, GAD1, GALM, GATA1, GDPD1, GPR141, HBB, HBD, HBS1L, HMGCS1, KEL, LEPR, LTBP2, MAOA, MINPP1, MLLT3, MPP1,
MYH10, NDFIP2, NFIA, NNAT, NPL, OXNAD1, PDZD8, PIEZO2, PLEKHG1, PLXNA2, PMP22, PPIE, PRDX2, PSMD14, PUF60, RAB3C, REXO2, RHAG, RIPOR3, RMDN2, RNASE1, RYR3, S100A4, SAYSD1, SGIP1,
SLA, SLC14A1, SLC22A17, SPC24, SPINT1, STAM, STON2, STXBP6, TAL1, TDRD7, TESPA1, TFR2, TMEM186, TWNK, USP18, USP41P, XK, ZMYND8, ZNF334, ZNF367
